Cell type: T helper(Th) cell, Brain
Species: Mus musculus
Database: CellMarker 2.0
Papers: SerpinB1 controls encephalitogenic T helper cells in neuroinflammation. Proceedings of the National Academy of Sciences of the United States of America 2019 (PMID 31548399) | [ 18 F]CB251 PET/MR imaging probe targeting translocator protein (TSPO) independent of its Polymorphism in a Neuroinflammation Model. Theranostics 2020 (PMID 32802194)
Tissue: Brain
Condition: normal

Marker genes (9):
- Cd4 (CD4 antigen): experiment (PMID 32802194)
- Shkbp1 (Sh3kbp1 binding protein 1): reported as Sb1; experiment (PMID 31548399)
- Tbx21 (T-box 21): experiment (PMID 31548399)
- Gzma (granzyme A): experiment (PMID 31548399)
- Prf1 (perforin 1 (pore forming protein)): experiment (PMID 31548399)
- Csf2 (colony stimulating factor 2 (granulocyte-macrophage)): experiment (PMID 31548399)
- Cxcr6 (C-X-C motif chemokine receptor 6): experiment (PMID 31548399)
- Gzmc (granzyme C): experiment (PMID 31548399)
- Ifng (interferon gamma): experiment (PMID 31548399)
